negative regulation of macrophage chemotaxis
Mus musculus, Gene Ontology annotations

Any process that decreases the rate, frequency or extent of macrophage chemotaxis. Macrophage chemotaxis is the movement of a macrophage in response to an external stimulus.

Identifier: GO:0010760
Parent terms: is a negative regulation of leukocyte chemotaxis; is a regulation of macrophage chemotaxis; is a negative regulation of macrophage migration
Regulates: negatively regulates macrophage chemotaxis
Aspect: biological process
Evidence codes: IEA electronic annotation; IMP mutant phenotype; ISO sequence orthology

Genes annotated directly (7):
- Stap1 (signal transducing adaptor family member 1): involved in, IMP PMID:19100238
- Mmp28 (matrix metallopeptidase 28 (epilysin)): acts upstream of or within, IMP PMID:19265166
- AI182371 (expressed sequence AI182371): involved in, ISO
- Hc (hemolytic complement): involved in, IEA; ISO
- Mif (macrophage migration inhibitory factor (glycosylation-inhibiting factor)): involved in, IEA; ISO
- Cyp19a1 (cytochrome P450, family 19, subfamily a, polypeptide 1): acts upstream of or within, IMP PMID:25447050
- Slamf8 (SLAM family member 8): acts upstream of or within, IMP PMID:25799045
